# decreased circulating growth hormone level

Organism: Rattus norvegicus
Source: Rat Genome Database, Mammalian Phenotype annotations

less than the expected blood concentration of the hormone that promotes body growth, fat mobilization, and inhibition of glucose utilization

Genes whose perturbation gives this phenotype (1):
- Ghsr (growth hormone secretagogue receptor): PMID:27129673

Identifier: MP:0005120
Synonyms: reduced circulating growth hormone level
Parent terms: is a decreased circulating pituitary hormone level; is a decreased growth hormone level
